Set: Human adenovirus 46 423R
Species: Homo sapiens
Database: Enrichr library Virus-Host PPI P-HIPSTer 2020
Set type: human proteins that interact, or are predicted to interact, with a virus or viral protein
Resource: http://phipster.org/

Genes (90):
ADRB2, ALPK2, ALPK3, ARHGEF4, ARRB2, ATM, B2M, BAG3, BARD1, BRCA1, CADM2, CD1C, CD200R1L, CD8A, CDK2, CRTAM, CSNK2A1, CTNNB1, DIAPH1, DTX3, ECT2, EGFR, ELAVL1, ESR1, EVL,
EZR, FASLG, FCRLA, FLNA, FN1, GRB2, GSK3B, HLA-A, HLA-B, HLA-C, HLA-DMA, HMCN2, ICAM5, ICOS, IL1RAPL1, ITGA4, ITGB1, KALRN, KIR3DS1, LIG4, LILRB1, LILRB2, MCPH1, MSN, MYBPC2,
MYBPHL, MYLK, MYOM1, NBN, NPM1, NRG1, NRG2, PALLD, PARP1, PARP4, PAXIP1, PFAS, PSG2, PSMD4, RAD23B, RAPH1, RFC1, SCN2B, SIAH1, SIGLEC1, SMAD3, SRC, SRPK2, STAT1, STAT3,
SUMO2, TP53, TRB, TRGV3, TRIB3, TTN, UBC, UBD, VARS1, VCAM1, VCPIP1, VEGFA, VSIG10, VSTM2B, XRCC1
